Gene list: CHDI mouse liver
Species: Homo sapiens
Database: Enrichr library Enrichr Users Contributed Lists 2020
Set type: gene lists contributed by users
Resource: https://maayanlab.cloud/Enrichr

Genes (146):
A1CF, AAK1, ABCA6, ABCC2, ACSS2, ADGRE2, ADGRE5, ALKBH7, ANKRD28, ARFGEF2, ARHGEF11, ARHGEF12, ATP2C1, ATP6V1A, ATP9A, AXL, BCL2L13, C1QTNF1, CAPZA2, CCDC32, CDC42BPB, CDK16, CENPV, CLCN5, CNOT1,
COPA, CORO1C, CRIM1, CS, CTAGE1, CTAGE15, CTAGE4, CTAGE6, CTAGE8, CTAGE9, DAAM1, DOCK1, DSE, EIF4EBP2, EPB41, EXOC6, EXOSC8, F5, FBXW11, FZD4, GABRB3, GALNT1, GATAD2B, GRAMD1A, GSTM2,
GSTM3, HACD4, HMGN2, HNRNPA0, IGF2R, IL6ST, IPO8, ISOC1, ITGA9, ITGAM, ITPR2, JAK1, KIF13B, LARP4B, LCP1, LIMA1, LMBRD1, LMBRD2, MAP4K5, MIA2, MON2, MRGBP, MTCL2, MTMR6, MTMR9,
MTR, MYO10, MYO1C, NADK2, NDUFA13, NEDD4, NIPAL1, NR2C2, NUP98, OBP2A, OBP2B, OTUD7B, PAPLN, PARVA, PDPR, PFDN1, PIEZO1, PIK3AP1, PPARA, PPOX, PPP4C, PPP4R1, PRPF40B, PRRC2B, PTCH1,
PTPN11, RAPGEF1, RIC1, RMND5B, RPP25L, RPS19BP1, SCARB2, SEMA3E, SF3A2, SFT2D2, SHROOM1, SIK2, SLC43A2, SLFN5, SMCR8, SNAP23, SNAPC4, SNRK, SORBS1, SPTAN1, SRCAP, STK11, STK17B, TACC1, TANC2,
TBC1D1, TCF7L2, TLK1, TLN2, TLR4, TM7SF2, TMEM238, TMEM260, TOLLIP, TST, TUBGCP3, TULP4, UBE3C, UNC13B, USP32, USP6, UTRN, WDFY2, WDR7, XDH, XPNPEP3
